# GO0006310 dna recombination

Organism: Mus musculus
Source: miEAA, miRWalk GO mature

microRNAs (17):
mmu-miR-140-5p, mmu-miR-24-3p, mmu-miR-30e-5p, mmu-miR-340-5p, mmu-miR-29b-3p, mmu-miR-541-5p, mmu-miR-124-3p, mmu-miR-149-5p, mmu-miR-136-5p, mmu-miR-29a-3p, mmu-miR-425-5p, mmu-miR-17-5p, mmu-miR-181a-5p, mmu-miR-223-3p, mmu-miR-29c-3p, mmu-miR-9-5p, mmu-miR-190a-5p
